# phagocytosis engulfment

Organism: Homo sapiens
Source: miEAA, miRPathDB GO Biological process mature

microRNAs (1):
- hsa-miR-27a-3p
